decreased exploration in new environment
Rattus norvegicus, Rat Genome Database, Mammalian Phenotype annotations

less amount of time spent investigating a new location

Identifier: MP:0001417
Synonyms: neophobia; reduced exploration in new environment
Parent terms: is a abnormal exploration in a new environment

Genes whose perturbation gives this phenotype (2):
- Rnaset2 (ribonuclease T2): PMID:29752287
- Ube3a (ubiquitin protein ligase E3A): PMID:32066685
